Organism: Saccharomyces cerevisiae S288C
Source: Alliance of Genome Resources disease annotations
Evidence codes: IEA electronic annotation

Associated genes (2):
- CAK1 (cyclin-dependent protein kinase-activating kinase CAK1): marker via orthology, IEA based on Cdk4 (Rno)
- YNK1 (nucleoside diphosphate kinase): marker via orthology, IEA based on NME2 (Hsa)

Disease: prostatic hypertrophy
Increase in constituent cells in the PROSTATE, leading to enlargement of the organ (hypertrophy) and adverse impact on the lower urinary tract function. This can be caused by increased rate of cell proliferation, reduced rate of cell death, or both.
Identifier: DOID:11132
Synonyms: benign prostatic hyperplasia; benign prostatic hypertrophy; prostatic hyperplasia
Parent terms: is a prostate disease
